Organism: Mus musculus
Source: DoRothEA, low-confidence levels D and E
Confidence scale: A (highest, curated) to E (lowest, predicted from motifs or co-expression)

Confidence E, positive mode of regulation (28):
- Hhatl (hedgehog acyltransferase-like)
- Myoz1 (myozenin 1)
- Trim72 (tripartite motif-containing 72)
- Asb10 (ankyrin repeat and SOCS box-containing 10)
- Eno3 (enolase 3, beta muscle)
- Prob1 (proline rich basic protein 1)
- Best3 (bestrophin 3)
- Kcnj11 (potassium inwardly rectifying channel, subfamily J, member 11)
- Pcx (pyruvate carboxylase)
- Zfp672 (zinc finger protein 672)
- Tgfbr3l (transforming growth factor, beta receptor III-like)
- Des (desmin)
- Smtnl2 (smoothelin-like 2)
- Klhl40 (kelch-like 40)
- Camk2a (calcium/calmodulin-dependent protein kinase II alpha)
- Dusp26 (dual specificity phosphatase 26)
- Camta1 (calmodulin binding transcription activator 1)
- Ins1 (insulin I)
- Asb2 (ankyrin repeat and SOCS box-containing 2)
- Alpk3 (alpha-kinase 3)
- Dnajb2 (DnaJ heat shock protein family (Hsp40) member B2)
- Apobec2 (apolipoprotein B mRNA editing enzyme, catalytic polypeptide 2)
- Ppp1r27 (protein phosphatase 1, regulatory subunit 27)
- Hspb8 (heat shock protein family B (small) member 8)
- Ins2 (insulin II)
- Srl (sarcalumenin)
- Gcgr (glucagon receptor)
- Cox6a2 (cytochrome c oxidase subunit 6A2)

Transcription factor: Mafa (MAF bZIP transcription factor A)
